cytoplasm (part 1 of 3)
Rattus norvegicus, Gene Ontology annotations

The contents of a cell excluding the plasma membrane and nucleus, but including other subcellular structures.

Identifier: GO:0005737
Parent terms: is a cellular anatomical structure; part of intracellular anatomical structure
Child terms with annotated genes: cytoplasmic ubiquitin ligase complex (22); protein phosphatase type 1 complex (22); cytoplasmic exosome (RNase complex) (11); cytoplasmic cyclin-dependent protein kinase holoenzyme complex (2); phagophore assembly site (37); polkadots (2); mitochondrion (1695); vacuole (729); endoplasmic reticulum (1987); endoplasmic reticulum-Golgi intermediate compartment (113); Golgi apparatus (1392); cytosol (3789); eukaryotic translation initiation factor 2 complex (6); eukaryotic translation initiation factor 2B complex (5); eukaryotic translation initiation factor 3 complex (16); eukaryotic translation elongation factor 1 complex (4); nascent polypeptide-associated complex (5); cytoplasmic microtubule (131); neurofilament (14); cell cortex (345); acetolactate synthase complex (1); phosphorylase kinase complex (6); protein farnesyltransferase complex (2); Rab-protein geranylgeranyltransferase complex (4); phenylalanine-tRNA ligase complex (2); eukaryotic translation initiation factor 4F complex (6); sarcoplasm (100); glutamate-cysteine ligase complex (2); translation release factor complex (3); membrane coat (103); SNARE complex (47); SCAR complex (11); PAN complex (2); cytoplasmic vesicle (2191); N-terminal protein acetyltransferase complex (12); G-protein beta/gamma-subunit complex (2); mitochondrial cloud (1); Atg12-Atg5-Atg16 complex (6); proteasome storage granule (2); methylosome (16); pICln-Sm protein complex (10); SMN-Sm protein complex (23); Scrib-APC-beta-catenin complex (3); keratohyalin granule (4); cytoplasmic ribonucleoprotein granule (269); UFD1-NPL4 complex (2); microbody (169); glycogen granule (8); RAVE complex (3); contractile muscle fiber (265); multi-eIF complex (2); translation initiation ternary complex (1); tricarboxylic acid cycle heteromeric enzyme complex (14); electron transfer flavoprotein complex (2); perinuclear region of cytoplasm (847); signal recognition particle (10); Ski complex (3); germ plasm (26); yolk (1); phagophore (3)
Aspect: cellular component
Further genes annotated only to more specific terms: 4892
Evidence codes: EXP inferred from experiment; IBA biological aspect of ancestor; IDA direct assay; IEA electronic annotation; IMP mutant phenotype; ISO sequence orthology; ISS sequence or structural similarity; NAS non-traceable author statement; TAS traceable author statement

Genes annotated directly (498):
- Niban1: located in, EXP PMID:14990989; ISS; IEA; ISO
- Rnf182: is active in, IBA | located in, EXP PMID:30450663; IEA; ISO
- Smu1 (SMU1, DNA replication regulator and spliceosomal factor): located in, EXP PMID:11410362; IEA
- Maf1: located in, ISS; IEA; ISO | part of, ISS; IEA
- Bcl2: is active in, ISO | located in, IDA PMID:21630211; ISS; IEA; ISO
- Comt: located in, EXP PMID:1765063; IEA; ISO
- Prx (periaxin): is active in, IBA | located in, EXP PMID:10671475; EXP PMID:8155317; IEA; ISO
- Nsfl1c: located in, NAS PMID:16601695
- Aldh1a2: located in, IDA PMID:15950969; IEA; ISO
- Prkca (protein kinase C, alpha): located in, EXP PMID:15271671; ISS; IEA; ISO
- Scnn1g: located in, IDA PMID:21423289
- Znrf1: is active in, IBA; IEA; ISO | located in, ISO
- Wdr54: located in, IDA PMID:37951137; IEA
- Actg2: located in, ISS (part of mesenchymal stem cell)
- Rplp1: is active in, IEA | located in, ISO
- Pja2: is active in, IBA | located in, EXP PMID:7623148; ISS; IEA; ISO
- Dusp12: located in, EXP PMID:10913113; IEA; ISO
- Cdk5: is active in, IBA | located in, IDA (part of brain) PMID:10683146; IDA PMID:11276227; IDA (part of brain) PMID:17491008; ISS; 2 more
- Copb1: located in, EXP PMID:8376457; EXP PMID:8458872; IEA
- Aspa: located in, EXP PMID:16935940; IEA
- Fxr2: is active in, ISO | located in, ISO | part of, IEA
- Map1lc3a: located in, IDA PMID:11060023
- Grip2: located in, IDA PMID:11978826; IEA
- Nefh: located in, IDA PMID:11034913; ISO
- Ppp5c: located in, EXP PMID:12176367; IEA; ISO
- Pde2a: located in, IDA PMID:19506089; ISS; IEA; ISO
- Rela: located in, IDA PMID:11912207; EXP PMID:23457503; IEA; ISO
- Septin7: is active in, ISO | located in, EXP PMID:15485874; IEA
- Itpkc: is active in, IBA | located in, EXP PMID:12649294; ISS; IEA; ISO
- Mir208a: located in, IDA PMID:26861724
- Slc6a14: located in, IDA PMID:22561015
- Dnmt3a: is active in, IBA | located in, ISS; IEA; ISO; ISS PMID:12138111
- Mlycd: located in, IDA PMID:10455107; IDA PMID:16298369; IEA; ISO
- Pank4: located in, EXP PMID:16132722; IEA
- Plcz1: located in, IDA PMID:18322275; IEA
- Grin2a (glutamate ionotropic receptor NMDA type subunit 2A): located in, IDA PMID:16477151
- Pitpnm1: is active in, IBA | located in, ISS
- Chp2: located in, IDA PMID:22463919; IEA; ISO
- Apaf1: located in, IDA PMID:21630211; IEA
- Ncapd2: colocalizes with, IEA | located in, IEA; ISO
- Slc2a4: located in, IDA (part of ventricular cardiac muscle cell) PMID:20080987
- Nol3: located in, IDA PMID:10590251; IDA PMID:12191471; ISS; IEA; 1 more
- Nr3c2: located in, IDA PMID:16087789; IEA
- Nucb1: located in, EXP PMID:10639138; EXP PMID:9647645; IEA
- Pycard: located in, IDA PMID:19401709; IEA; ISO
- Zmynd10: is active in, IBA | located in, EXP PMID:23891469; IEA; ISO
- Fbxw8: is active in, ISS; ISO | located in, IEA
- Xpc: located in, IDA PMID:20539233; IEA; ISO
- Ep300: is active in, ISO | located in, IDA PMID:28230854; IEA; ISO
- Fpr2: located in, IDA (part of microglial cell; part of astrocyte) PMID:18723082; ISO
- Cfap298: located in, EXP PMID:24094744; IEA; ISO
- Cdkl3: located in, IDA PMID:20347982; IEA
- Nfat5: located in, EXP PMID:23233732; IEA; ISO
- C1qbp: located in, IDA PMID:10409668; ISS; IEA; ISO
- Mx2: is active in, IBA | located in, IDA PMID:2173790; IEA; ISO
- Actn1 (actinin, alpha 1): located in, IDA PMID:12223541; IEA; ISO
- Grin2b (glutamate ionotropic receptor NMDA type subunit 2B): located in, IDA PMID:16477151; IDA PMID:17526495
- Cfap119 (cilia and flagella associated protein 119): located in, IDA PMID:27032685; IEA
- Sptbn2: located in, TAS PMID:9704016; IEA
- Dvl1: colocalizes with, ISS; IEA | located in, ISO
- Eef2: located in, IDA PMID:12891704; ISS; IEA; ISO
- Dnm2: is active in, IBA | located in, EXP PMID:21210813; IEA
- Pdgfra: located in, IDA PMID:11788434; ISO
- Kcnab2: located in, EXP PMID:21357749; IEA
- Saxo4: located in, IDA PMID:28194645; IEA
- Rnf123: is active in, ISS; IBA; ISO | located in, ISS; IEA; ISO
- Nnat: is active in, IBA | located in, IDA PMID:31805566; ISO
- Pex19: located in, IDA PMID:10704444; ISS; IEA; ISO
- Ppp2r2d: located in, EXP PMID:10556517; IEA
- Myo5b (myosin Vb): is active in, IBA | located in, EXP PMID:1469047; IEA
- Isl1: located in, IDA PMID:30341898
- Slc2a1: located in, IDA PMID:18668520; IEA; ISO
- Diaph3: located in, EXP PMID:18651670; IEA; ISO
- Erc1: located in, EXP PMID:12391317; ISS; IEA; ISO
- Sod2: located in, IDA PMID:16372329
- LOC100360522: is active in, IEA | located in, ISO
- Epha4: located in, IDA PMID:12775584
- Xpa: located in, IDA PMID:20539233
- Dlk1: located in, EXP PMID:9645708; IEA
- Acta2 (actin alpha 2, smooth muscle): located in, ISS (part of mesenchymal stem cell); IEA; ISO
- Mark1 (microtubule affinity regulating kinase 1): is active in, IBA | located in, IDA PMID:9108484; ISS; IEA; ISO
- Mycbpap: located in, EXP PMID:15607946; ISS; IEA; ISO
- Prkaa2: is active in, IBA | located in, IDA PMID:18256313; ISS; IEA; ISO
- Sh3gl3 (SH3 domain containing GRB2 like 3, endophilin A3): located in, EXP PMID:17088211; EXP PMID:9238017; IEA; ISO
- Gnmt: located in, EXP PMID:6587377; IEA
- Th: is active in, IBA | located in, EXP PMID:15496595; EXP PMID:21392500; IDA PMID:31279527; EXP PMID:32778969; 2 more
- Gck: located in, EXP PMID:10456334; IDA PMID:10601273; EXP PMID:16542652; IEA; 1 more
- Habp4: is active in, IBA | located in, IDA PMID:15862299; IEA; ISO
- Uba5: is active in, IBA | located in, ISS; IEA; ISO; ISS PMID:26872069
- Bid: located in, IDA PMID:21630211; IEA; ISS; ISO
- Pcbd1: located in, EXP PMID:8444860; IEA; ISO
- P2rx7: located in, IDA PMID:12857854
- Omp (olfactory marker protein): located in, IDA PMID:12911636; IDA PMID:32603211; IEA; ISO
- Hspa4l (heat shock protein family A (Hsp70) member 4 like): located in, IDA PMID:12423363; IEA
- Casc3: located in, EXP PMID:12843282; IEA; ISO
- Adcy1: located in, IDA PMID:11457491; ISO
- Gpx4 (glutathione peroxidase 4): located in, EXP PMID:1556123; IEA; ISO
- LOC134484451: located in, EXP PMID:16488877; IEA
- Cdk1: located in, ISS; IEA; ISO | part of, IEA
- Ptpn6: is active in, IBA; ISO | located in, EXP PMID:17068200; IEA; ISO
- Arl6ip5: located in, EXP PMID:11242046; IEA; ISO
- Apod: is active in, IBA | located in, IDA PMID:14551159
- Rab3ip: located in, EXP PMID:7532276; IEA; ISO
- Rab1b: located in, EXP PMID:1918138; EXP PMID:23188820; IEA; ISO
- Myo1e: is active in, IBA | located in, EXP PMID:7730414; ISS; IEA; ISO
- Pelp1: located in, EXP PMID:16141397; IEA; ISO
- Basp1: is active in, IBA | located in, IDA PMID:19683798; ISS; ISO
- Sirt2: located in, EXP PMID:17344398; ISS; IEA; ISO
- Chp1: located in, IDA PMID:10512881; EXP PMID:12204119; IDA PMID:14657246; IDA PMID:14769882; 3 more
- Spaca9: located in, IDA PMID:18756329; ISS; IEA; ISO
- Rnf157: located in, IDA (part of hippocampal neuron) PMID:25342469; IEA
- Rab28: located in, EXP PMID:23457503; IEA; ISO
- Ago2: is active in, IBA | located in, IDA PMID:27029769; ISS; ISO
- Actl7a: is active in, IBA | located in, EXP PMID:21278383; ISS; IEA; ISO
- Ncs1: located in, EXP PMID:11526106; IEA; ISO
- Plcb3: is active in, IBA; ISO | located in, EXP PMID:8454637; IEA
- Crhbp: located in, IDA PMID:11796746
- Rbp1: located in, IDA PMID:15950969; ISS; IEA; ISO
- Psma2: is active in, ISO | located in, EXP PMID:8794741; IEA; ISO
- Nme8: located in, EXP PMID:12909633; IEA; ISO
- Apbb1: is active in, IBA | located in, IDA PMID:18922798; IDA (part of cerebellar granule cell; part of cerebral cortex neuron) PMID:25342469; ISS; IEA; 1 more
- Bcat1: is active in, IDA PMID:8381418 | located in, IEA
- Sigmar1: located in, IDA PMID:20223280
- Carm1: located in, EXP PMID:16508003; IEA; ISO
- Id2: located in, IDA PMID:11301021; IEA; ISS; ISO
- Src (SRC proto-oncogene, non-receptor tyrosine kinase): located in, IDA PMID:10698670; IEA; ISO
- Prmt5 (protein arginine methyltransferase 5): located in, IEA; ISO | part of, IEA
- Fgf18: is active in, IBA | located in, IDA (part of liver) PMID:16756958
- Inpp5e: located in, EXP PMID:10405344; IEA
- Map2: located in, IDA (part of cerebellar neuron; existence overlaps neuron development) PMID:2509111; ISO
- Lipe: located in, ISS PMID:17026959
- Ddt: located in, TAS PMID:8267597; IEA
- Pdcd10: located in, IDA PMID:19647235; ISS; IEA; ISO
- Egln3: is active in, IBA | located in, EXP PMID:16407229; ISS; IEA; ISO
- Prag1: located in, IDA PMID:21873224; IDA PMID:27116701; IEA
- Bex2: is active in, IBA | located in, IDA PMID:15958283; IEA
- App: located in, IDA PMID:24595328; ISS; IEA; ISO
- Nfatc4: located in, IDA PMID:22343722; NAS PMID:24117217; ISS; IEA; 1 more
- Bfsp1: is active in, IBA | located in, EXP PMID:18449355; ISS; IEA; ISO
- Nt5dc2 (5'-nucleotidase domain containing 2): located in, IDA PMID:31279527; EXP PMID:32778969; IEA
- Acta1: located in, ISS (part of mesenchymal stem cell)
- Mtmr6: is active in, IBA | located in, EXP PMID:23188820; IEA; ISO
- Hnrnpa2b1 (heterogeneous nuclear ribonucleoprotein A2/B1): located in, EXP PMID:20406423; EXP PMID:9925756; IEA; ISO
- Cyb5r3: located in, EXP PMID:1577871; IEA; ISO
- Fpr1 (formyl peptide receptor 1): located in, IDA (part of astrocyte; part of microglial cell) PMID:20141570
- Ca2: is active in, IBA | located in, IDA PMID:102414; IDA PMID:28004470; ISS; IEA; 1 more
- Ptf1a: located in, IDA PMID:1720355; IEA
- Capn2: is active in, IBA | located in, IDA PMID:22711986; IEA; ISO
- Zc3hav1: located in, EXP PMID:15358138; EXP PMID:17928353; IEA; ISO
- Fblim1: located in, EXP PMID:18161049; IEA; ISO
- Ubqln1: located in, EXP PMID:11528422; ISS; IEA; ISO
- Necab2: is active in, IBA | located in, EXP PMID:17689978; IEA
- Vwf: located in, IDA PMID:16883638
- Ctbp1: located in, IMP PMID:11590170; ISS; IEA
- Myo1d: is active in, IBA | located in, EXP PMID:24903835; EXP PMID:8034741; IEA
- Lrrc32: located in, IDA PMID:31198639
- Dnajb9: located in, IDA PMID:11525638
- Prlh (prolactin releasing hormone): located in, IDA PMID:19033670
- Gap43: is active in, IBA | located in, EXP PMID:10982410; EXP PMID:12957493; IEA; ISO
- Fndc1: located in, IDA PMID:19723622
- Nos3: located in, IDA PMID:11943139; ISO
- Actc1: located in, ISS (part of mesenchymal stem cell); ISO
- Msra: is active in, IBA | located in, IDA PMID:12693988; EXP PMID:17907003; IEA; ISO
- Bsn: located in, EXP PMID:10564375; IEA
- Eif4a3: located in, EXP PMID:17632064; IEA; ISO
- Krt18: located in, EXP PMID:16128803; EXP PMID:16998620; IEA; ISO
- Rbm8a: located in, EXP PMID:16275927; IEA; ISO
- Dapk3 (death-associated protein kinase 3): is active in, IBA | located in, NAS PMID:10602480; IEA; ISO
- Atf4: located in, EXP PMID:10924501; IEA; ISO
- Hgs: located in, EXP PMID:10825299; IEA; ISO
- Mapk3: is active in, IBA; ISO | located in, IDA PMID:24567387; IEA; ISO
- Nos1ap: located in, NAS PMID:9459447
- Sec31a: located in, EXP PMID:10574704; IEA; ISO
- Anxa1: is active in, IBA | located in, EXP PMID:12467520; IEA; ISO
- Mkln1: is active in, IBA | located in, EXP PMID:11006128; EXP PMID:25579817; IEA; ISO
- Plekhg5: located in, EXP PMID:16467373; ISS; IEA; ISO
- Arrb2: is active in, IBA | located in, IDA PMID:14757828; IEA; ISO
- Gnai1: is active in, IBA | located in, IDA PMID:17635935; IEA; ISO
- Tsga10 (testis specific 10): located in, IDA PMID:14585816; EXP PMID:16643851; IEA; ISO
- Ascl2: located in, EXP PMID:12196582; IEA; ISO
- Pdgfb: located in, IDA PMID:10550325; IDA PMID:10802145
- Ppm1e: located in, EXP PMID:12807427; EXP PMID:16269004; IEA; ISO
- Atg3: is active in, ISO | located in, ISS; IEA
- Mvk: located in, IDA PMID:14730012; IEA; ISO
- Prkn: is active in, IBA | located in, IDA (part of dopaminergic neuron; part of substantia nigra) PMID:12150907; ISS; IEA; ISO
- Rgs14: is active in, IBA | located in, IDA PMID:16870394; IDA PMID:19878719; IDA PMID:21158412; IEA; 1 more
- Cdc42bpa: is active in, IBA | located in, EXP PMID:9418861; IEA
- Ncam1 (neural cell adhesion molecule 1): located in, IDA PMID:10936176
- Trnau1ap: located in, EXP PMID:10606267; ISS; IEA; ISO
- Akr1c8: located in, IDA PMID:17574202; EXP PMID:21187079; IEA
- Klhl6: is active in, IBA; IEA; ISO
- A1cf: located in, IDA PMID:11870221; IEA; ISO
- Foxo3: located in, IDA (part of cardiac muscle cell) PMID:22362515; IEA; ISO
- Cdk5r1: is active in, IBA | located in, IDA PMID:11276227; ISO
- Lyar: located in, EXP PMID:24990247; IEA; ISO
- Syt1: located in, IDA PMID:10967100; IEA; ISO
- Als2 (alsin Rho guanine nucleotide exchange factor ALS2): is active in, IBA | located in, IDA PMID:15033976; IEA; ISO
- Magoh: located in, EXP PMID:16275927; IEA; ISO
- Oaz1: is active in, IBA | located in, IDA PMID:12941943
- Hap1: located in, EXP PMID:10924259; EXP PMID:9742138; EXP PMID:9798945; IEA
- Hnrnpl: located in, EXP PMID:18161049; IEA; ISO
- Eno1: located in, IDA (part of cardiac myoblast) PMID:15459207; IEA; ISO
- Slc22a5: located in, IDA PMID:28257821
- Bnip3: located in, IDA PMID:14972662
- Hdgfl2: located in, IDA PMID:26252862; IEA
- Nlrp6 (NLR family, pyrin domain containing 6): is active in, IBA | located in, EXP PMID:18413781; IEA
- Dusp6: is active in, IBA | located in, EXP PMID:8626780; IEA; ISO
- Synrg: located in, EXP PMID:10477754; IEA
- Myocd: located in, IDA PMID:19237536
- Arl2bp: located in, IDA PMID:11809823; IEA
- Farsa: is active in, IBA | located in, IDA PMID:3880707; IEA
- Aox1: located in, EXP PMID:17353002; IEA
- Per2: is active in, IBA | located in, EXP PMID:11533252; ISS; IEA; ISO
- Map1a: located in, IDA (part of cerebellar neuron; existence overlaps neuron development) PMID:2509111
- Grin3a: located in, IDA PMID:16477151
- Csrp3: is active in, IBA | located in, EXP PMID:16963613; EXP PMID:19376126; IDA PMID:9234731; IEA; 1 more
- Ptgs2: is active in, IBA | located in, IDA PMID:20950588; ISS; ISO
- Ryr1: located in, IDA PMID:18005397; ISO
- Spx: is active in, IBA | located in, IDA PMID:20530460
- Pdgfrb (platelet derived growth factor receptor beta): located in, IDA PMID:10802145; IDA PMID:11788434; ISO
- Cxxc4: located in, EXP PMID:11113207; IEA; ISO
- Mapk8ip1 (mitogen-activated protein kinase 8 interacting protein 1): is active in, IBA | located in, IDA PMID:9442013; IEA; ISO
- Cilk1: is active in, IBA | located in, IDA PMID:8570168; IEA; ISO
- Adcy10: is active in, IBA | located in, IDA PMID:22649251; EXP PMID:9874775; IEA; ISO
- Fem1a: is active in, ISO | located in, ISS; IEA
- Mcts1: is active in, ISS; ISO | located in, ISS; IEA; ISO
- Fmr1 (fragile X messenger ribonucleoprotein 1): is active in, ISO | located in, IDA PMID:14613971; ISO
- Slc2a13: located in, IDA PMID:19607714
- Slc27a1: located in, EXP PMID:15848183; IEA
- Cabs1: located in, EXP PMID:19271754; IEA
- Oxsr1: is active in, IBA; ISO | located in, ISS; IEA
- Septin8: located in, EXP PMID:19196426; IEA
- Dpysl3: located in, EXP PMID:19343716; IEA
- Arhgap35: located in, EXP PMID:1581965; IEA; ISO
- Grk2: located in, EXP PMID:1403099; IEA; ISO
- Mlst8 (MTOR associated protein MLST8): located in, IDA PMID:11182770; IEA
- Pck1: located in, IDA PMID:4186849
- Emp2: is active in, IBA | located in, IDA PMID:24814193; ISS; IEA; ISO
- Srgap2: located in, IDA PMID:17710530; IDA PMID:27748913
- Mpst: located in, IDA PMID:9749958; IEA
- Arl2: is active in, IBA | located in, IDA PMID:11809823; IEA; ISO
- Mob4: is active in, IBA | located in, IDA PMID:11872741; IEA
- Bex3: is active in, IBA | located in, IDA PMID:15958283
- Nfatc3: located in, IDA PMID:19538478; IDA PMID:30980393; ISS; IEA; 1 more
- Marco: located in, IDA (part of astrocyte; part of microglial cell) PMID:20141570
- Myh9 (myosin, heavy chain 9): is active in, IBA | located in, ISS; ISO; ISS PMID:2477373
- Wnk1: is active in, IBA; ISO | located in, IDA PMID:10828064; EXP PMID:36318922; IEA; ISO
- Kcnip1: located in, EXP PMID:14980206; EXP PMID:15356203; ISS; IEA; 1 more
- Snap29: located in, EXP PMID:9880331; IEA; ISO
- Ttc17: is active in, IBA | located in, IDA PMID:24475127; IEA; ISO
- Sult2a1: is active in, IBA | located in, IDA PMID:2590219; IEA; ISO
- Nf1: located in, IDA PMID:1550670; IEA; ISO
- Cartpt: is active in, IBA | located in, IDA PMID:16154276
- Gckr: located in, EXP PMID:10456334; IDA PMID:10518020; IDA PMID:10601273; EXP PMID:16542652; 2 more
- Pak1 (p21 (RAC1) activated kinase 1): is active in, IBA | located in, ISS; IEA; ISO; ISS PMID:8805275
- Foxo1: located in, IDA PMID:19483080; ISS; IEA; ISO
- Grin1: located in, IDA PMID:16477151; IDA PMID:17526495; ISO
- Myo1b: is active in, IBA | located in, IDA PMID:17298083; IEA
- Ferry3: is active in, IBA | located in, IDA PMID:25122211; IEA
- Klhl24 (kelch-like family member 24): is active in, IBA | located in, EXP PMID:17254796; ISS; IEA; ISO
- Cyp1a1: located in, EXP PMID:9348277; IEA
- Cdc5l: located in, EXP PMID:11694351; IEA; ISO
- Rasd1: is active in, IBA | located in, NAS PMID:11086993; IDA PMID:18922798
- Casp8ap2: located in, IDA (part of mesenchymal stem cell; existence overlaps response to oxidative stress) PMID:19721136; IEA; ISO
- Pdlim2: located in, EXP PMID:15505042; IEA
- Hspa9: is active in, IBA | located in, IDA PMID:17178908; IEA; ISO
- Prkab2: is active in, IBA | located in, IDA PMID:18256313; IEA
- Clcc1: located in, IDA PMID:11279057
- Mvd: is active in, ISO | located in, EXP PMID:11725955; IEA; ISO
- Rock1: is active in, IBA | located in, EXP PMID:19131646; IEA; ISO
- Ccn3: located in, IDA PMID:15213231; EXP PMID:22353423; IEA; ISO
- Slc23a2: located in, IDA PMID:18668520; IEA; ISO
- Sds (serine dehydratase): located in, EXP PMID:163593; IEA
- Ccdc69: colocalizes with, IBA
- Mapt (microtubule-associated protein tau): located in, IDA PMID:24595328; IDA (part of cerebellar neuron; existence overlaps neuron development) PMID:2509111; ISS; ISO
- Dgki: located in, EXP PMID:15024004; IEA; ISO
- Bcas1: located in, IDA PMID:16133941; IEA; ISO
- Msi1 (musashi RNA-binding protein 1): is active in, IBA | located in, EXP PMID:12205668; EXP PMID:16554442; IEA; ISO
- Ttc3: located in, EXP PMID:24695496; IEA; ISO
- Hsp90ab1: located in, IDA PMID:15497505; EXP PMID:8663025; IEA; ISO
- Sphk1: located in, EXP PMID:16118219; ISS; IEA; ISO
- Ahr: located in, IDA PMID:18515748; ISS; IEA; ISO
- Hdac7: located in, TAS PMID:12711221; ISS; IEA; ISO
- Trak2: located in, IDA PMID:12034717; IDA PMID:19528298; IEA
- Aldh1a3: located in, IDA PMID:15950969; IEA; ISO
- Sharpin: located in, EXP PMID:11178875; IEA
- Sh3glb1: located in, EXP PMID:11604418; IEA; ISO
- Mmp14: colocalizes with, IEA | located in, ISS; IEA; ISO
- Dnm3 (dynamin 3): is active in, IBA | located in, EXP PMID:9725914; IEA
- Rps6ka1: is active in, IBA | located in, EXP PMID:15117958; IEA
- Casp8 (caspase 8): is active in, IBA; IEA; ISO | located in, EXP PMID:10197541; IEA; ISO
- Pkn1: located in, EXP PMID:15375078; ISS; IEA; ISO
- Bex1: is active in, IBA | located in, IDA PMID:16498402; IEA; ISO
- Rock2: is active in, IBA; ISO | located in, IDA PMID:19131646; IEA
- Nos2: located in, IDA PMID:11943139; IDA (part of Kupffer cell) PMID:12085352; IEA; ISO
- Dnajc17: located in, IDA PMID:20160132; IEA
- Sptbn4: located in, IDA PMID:11086001; IEA; ISO
- Asrgl1: is active in, IBA | located in, IDA PMID:12753071; IEA; ISO
- Lypla1: located in, EXP PMID:9624183; ISS; IEA; ISO
- Denr: is active in, IBA; IEA; ISO
- Ric8a: located in, IDA PMID:21158412; IEA
- Espn: located in, IDA PMID:16413524
- Slc2a2: located in, IDA PMID:18668520; ISO
- Kcne3 (potassium voltage-gated channel subfamily E regulatory subunit 3): located in, EXP PMID:12954870; ISS; IEA
- Gabrb3: located in, IDA PMID:15474980
- Tbx21: located in, IDA PMID:16896914
- Ahcyl1: located in, IDA PMID:20584908
- Arhgap17: located in, IDA PMID:10967100; IEA
- Pip4k2c: located in, EXP PMID:9685379; IEA
- Prkaa1: is active in, IBA; ISO | located in, IDA PMID:18256313; ISS; IEA; ISO
- Synj2: is active in, IBA | located in, EXP PMID:11498538; IEA; ISO
- Uhmk1: located in, IDA PMID:9287318; IEA
- Phactr1: located in, IDA PMID:26098115; IEA
- Aars1 (alanyl-tRNA synthetase 1): is active in, ISS; IEA; ISO | located in, IEA; ISO
- Hmgb1: located in, EXP PMID:22869893; IEA; ISO
- Dut: located in, EXP PMID:8910358; IEA
- Crip1: located in, ISO; ISS PMID:20415737
- Rbfox2 (RNA binding fox-1 homolog 2): is active in, IBA | located in, IDA PMID:27485310; IEA
- Pfn4: located in, EXP PMID:19419568; IEA; ISO
- C1qtnf6: located in, IDA PMID:25962701
- Ctnnb1: is active in, IBA; ISO | located in, IDA (part of hippocampal neuron; existence overlaps cellular response to lithium ion) PMID:12610652; EXP PMID:16815997; ISS; IEA; 1 more
- Homer2: is active in, IBA | located in, EXP PMID:17584991; IEA; ISO
- Crabp2: located in, IDA PMID:15950969; IEA; ISO
- Qtgal: is active in, IBA; IEA; ISO | located in, ISS; IEA
- Traf5: is active in, IBA; IEA; ISO
- Tslp: located in, IDA PMID:24668732
- Cabp1: located in, EXP PMID:15095872; IDA PMID:15140941; IEA
- Cript: located in, EXP PMID:10570482; IEA
- Nell2: is active in, IBA | located in, EXP PMID:17196548; IEA
- Rab3gap2 (RAB3 GTPase activating non-catalytic protein subunit 2): located in, EXP PMID:9733780; ISS; IEA
- Sult1b1: is active in, IBA | located in, EXP PMID:8530477; IEA; ISO
- Naa25: is active in, IBA | located in, IDA PMID:22101279; ISS; IEA; ISO
- Mapk8: is active in, IBA; ISO | located in, EXP PMID:16618812; IEA; ISO
- Xpnpep1: located in, IDA PMID:10095056; IEA
- Usp15: is active in, ISO | located in, IDA PMID:10880343; IEA; ISO
- Ddx25: located in, IDA PMID:16968703; IEA; ISO
- Tesk1: is active in, IBA | located in, IDA PMID:22302232; IEA; ISO
- Pacsin2: is active in, IBA | located in, EXP PMID:10704453; IEA; ISO
- Aif1: located in, IDA PMID:7769138; ISO
- Csk: located in, IDA PMID:21873224; IEA
- Dhfr: located in, IDA PMID:25980602; IEA; ISO
- Stk11: is active in, IBA | located in, EXP PMID:18774945; ISS; IEA; ISO
- Tmub1: located in, EXP PMID:16014383; EXP PMID:22426572; EXP PMID:24240191; ISS; 2 more
- Ptgr1: located in, IDA PMID:24853774; IEA; ISS; ISO
- Ptk2: located in, EXP PMID:16373587; IEA; ISO
- Nos1: located in, IDA PMID:11590170; IDA (part of cerebellar granule cell; part of cell periphery) PMID:23549614; IDA PMID:26607632; IEA
- Gphn: is active in, IBA | located in, IDA PMID:12684523
- Elavl1: located in, EXP PMID:18161049; IDA (part of cardiac myoblast) PMID:28350193; ISS; IEA; 1 more
- Fasn: is active in, IBA; IEA; ISO | located in, IDA PMID:16054098; IEA
- Tsg101: located in, IDA PMID:14761944; ISS; IEA; ISO
- Caskin1: located in, IDA PMID:12040031; IEA
- Casp14: is active in, IBA | located in, IEA; ISO | part of, IEA
- Aox3: located in, EXP PMID:17353002; ISS; IEA
- Acsbg1: is active in, IBA | located in, EXP PMID:11381125; IEA; ISO
- Gyg1: is active in, ISS; IBA | located in, ISS; IEA
- Cited1: located in, IDA PMID:17710162; IEA; ISO
- Casp3: is active in, IBA; IEA; ISO | located in, IDA PMID:21630211; ISS; IEA; ISO
- Hpn: located in, ISS
- Exoc8 (exocyst complex component 8): located in, EXP PMID:12954101; IEA
- Siah2: is active in, IBA | located in, EXP PMID:19224863; IEA; ISO
- Ercc8: located in, IDA PMID:22900489
- Plcb1: is active in, IBA | located in, EXP PMID:8454637; ISS; IEA; ISO
- Hdac5: is active in, IBA | located in, IDA PMID:12896970; IEA; ISO
- Nherf1: located in, IDA PMID:21120533; IEA; ISO
- Grip1: located in, EXP PMID:10436050; IEA
- Slc2a3: located in, IDA PMID:18668520; ISO
- Exoc6: located in, EXP PMID:12954101; IEA
- Rgcc (regulator of cell cycle): is active in, IBA | located in, IDA PMID:9756947; IEA; ISO
- Ppfia3: located in, IDA PMID:23124857; IEA
- Wdr83: located in, IDA PMID:16407229; IEA; ISO
- Stmn3: is active in, IBA | located in, ISO; ISS PMID:17135267
- Pdzd2: located in, ISS; IEA; ISO; ISS PMID:12671685
- Pa2g4: located in, IDA PMID:16832058; IEA; ISO
- Rap1a: located in, IDA PMID:17724123; ISS; IEA; ISO
- Mt1a (metallothionein 1a): is active in, IBA | located in, ISS
- Rfx2: located in, IDA PMID:16676351; IEA
- Marcks: is active in, IBA | located in, IDA PMID:19683798; ISS; IEA; ISO
- Camk2d: is active in, IBA | located in, IDA (part of heart) PMID:12676814; ISO
- Tcp11l2: part of, ISS
- Sod1: located in, IDA PMID:16372329; ISS; IEA; ISO
- Phlpp1: is active in, IBA | located in, EXP PMID:12594205; EXP PMID:20819118; IEA
- Rnf39: is active in, IBA; ISO | located in, ISS; IEA
- Drd4: located in, IDA PMID:11902112
- Dnase1: located in, IDA PMID:21630211
- Csad: is active in, IBA | located in, IDA (part of cerebellum) PMID:8931024
- Raf1: is active in, IBA | located in, IDA PMID:19878719; IEA; ISO
- Gpr88: located in, IDA PMID:26918661; IEA
- Bax: located in, IDA PMID:21630211; ISS; IEA; ISO
- Prdx6: located in, EXP PMID:19700648; ISS; IEA; ISO
- Prkd1: located in, IDA PMID:25889640; ISS; IEA; ISO
- Fgfr1op2: located in, IDA PMID:19959814; IEA
- Ogt: located in, EXP PMID:1533623; EXP PMID:16714295; EXP PMID:24995978; EXP PMID:9083067; 2 more
- Prxl2b: is active in, IBA | located in, ISO; ISS (part of motor neuron; part of ventral root of spinal cord; part of glial cell; part of spinal cord; part of dorsal horn of spinal cord) PMID:18006499
- Strn (striatin): located in, EXP PMID:23015759; IEA
- Disc1: located in, EXP PMID:12506198; IEA; ISO
- Tfpt: located in, IDA PMID:16229834
- Arpp21 (cAMP regulated phosphoprotein 21): is active in, IBA | located in, ISO | part of, IEA
- Fabp6: located in, EXP PMID:2029905; EXP PMID:8197128; IEA; ISO
- Stxbp1: located in, IDA PMID:17442889; IEA
- Dynlrb1: is active in, IBA | located in, IDA PMID:10816553
- Cdk4 (cyclin-dependent kinase 4): is active in, IBA | located in, IDA PMID:18353414; ISS; IEA; ISO
- Rgs12: is active in, IBA | located in, IDA PMID:16819986; IEA
- Sod3: located in, IDA PMID:16372329; IEA
- Fem1b: is active in, ISS; ISO | located in, EXP PMID:15601915; IEA; ISO
- Anks6: located in, EXP PMID:19324013; IEA
- Vcp: located in, NAS PMID:16601695; IEA; ISO
- Tnni3: located in, IDA PMID:15601779
- Tgm2: located in, IDA PMID:7911253
- Mt2: is active in, IBA | located in, ISS
- Nedd4: is active in, IBA | located in, EXP PMID:20159449; ISS; IEA; ISO
- Prkcz: located in, EXP PMID:12431995; EXP PMID:8378304; EXP PMID:9177193; IEA; 1 more
- Stat3: is active in, IBA; ISO | located in, EXP PMID:19538478; ISS; IEA; ISO
- Mtus1: colocalizes with, IBA | located in, ISO
- Mrtfa (myocardin related transcription factor A): located in, IDA PMID:23687438; ISO
- Clip2: located in, EXP PMID:9427243; IEA
- Nolc1 (nucleolar and coiled-body phosphoprotein 1): located in, EXP PMID:1623516; IEA
- Aldoa (aldolase, fructose-bisphosphate A): located in, IDA (part of stomach smooth muscle) PMID:19081846; ISO
- Cblb: located in, EXP PMID:14604964; IEA
- Cavin1: is active in, IBA | located in, ISO; ISS PMID:17026959
- Mcf2l: is active in, IBA | located in, IDA PMID:7957046; IEA; ISO
- Phb2: located in, EXP PMID:11302691; IEA; ISO
- Ubr4: is active in, ISS; IBA; ISO | located in, ISS; IEA; ISO
- Glrb: located in, EXP PMID:8581315; IEA; ISO
- Bfsp2: located in, EXP PMID:18449355; IEA; ISO
- Hsp90aa1: located in, IDA PMID:15497505; ISS; IEA; ISO
- Palmd: is active in, IBA | located in, IDA PMID:16323283; IEA; ISO
- Dnaaf4: located in, IDA PMID:16989952; IEA; ISO
- Qtman: is active in, IBA; ISO | located in, ISS; IEA
- Cel: located in, IDA PMID:2775770
- Bst2: colocalizes with, ISS | located in, IEA; ISO
- Atp6v1b2: located in, IDA PMID:15013950; ISS; IEA; ISO
- Casp9: is active in, IBA | located in, IDA PMID:21630211
- Gapdh: located in, IDA PMID:15312048; ISO
- Akap6: located in, IDA (part of regular ventricular cardiac myocyte) PMID:9679148
- Fbxl16: located in, IDA PMID:17603280; IEA
- Rab3gap1 (RAB3 GTPase activating protein catalytic subunit 1): located in, EXP PMID:9733780; ISS; IEA; ISO
- Slc23a1: located in, IDA PMID:18668520; ISO
- Faslg: located in, IDA PMID:21630211
- Trim44: is active in, IBA | located in, IDA PMID:35855640
- Cygb: is active in, ISO | located in, NAS PMID:11320098; IDA PMID:14647402; IEA; ISO
- Usp16: is active in, ISS; IEA; ISO
- Gper1: located in, IDA PMID:22919059; ISS; IEA; ISO
- Ecrg4: located in, EXP PMID:21349154; IEA; ISO
- Elavl4: located in, EXP PMID:11948657; EXP PMID:12957493; IDA PMID:15519747; EXP PMID:16554442; 2 more
- Rel: located in, IDA PMID:11912207; IEA; ISO
- Hax1: located in, EXP PMID:23164465; IEA; ISO
- Rabac1: located in, EXP PMID:10751420; IEA
- Mapk14 (mitogen activated protein kinase 14): is active in, IBA | located in, IEA; ISO; ISS PMID:10601328
- Rxrb: located in, EXP PMID:28267642; IEA; ISO
- Spg11: is active in, IBA | located in, IDA PMID:21545838; IEA; ISO
- Akr7a3 (aldo-keto reductase family 7 member A3): is active in, IBA | located in, IDA PMID:10383892; IEA
- Qki: is active in, ISO | located in, EXP PMID:11178867; IEA; ISO
- Cdk5r2: is active in, IBA | located in, IDA (part of brain) PMID:10683146; ISO
- Wdr72: is active in, IBA | located in, ISO | part of, IEA
- Mrtfb: located in, IDA PMID:23687438; ISO
- Ensa: is active in, IBA | located in, IDA PMID:12107751; IEA
- Mapk1: is active in, IBA | located in, IDA PMID:24567387; ISS (existence overlaps mitotic interphase); ISS; IEA; 1 more
- Atxn10: located in, EXP PMID:15201271; ISS; IEA; ISO
- Wls: located in, IDA PMID:24333843
- Mecr: located in, EXP PMID:25031892; IEA
- Gmeb1: is active in, IEA; ISO | located in, ISS; IEA
- Bak1: located in, IDA PMID:21630211
- Xiap: is active in, IBA | located in, IDA PMID:21630211; ISS; IEA; ISO
- Tns1: located in, IDA PMID:16962284
- Dync2h1 (dynein cytoplasmic 2 heavy chain 1): located in, EXP PMID:12432068; EXP PMID:8832411; IEA
- Catip: located in, IDA PMID:24475127; ISS; IEA; ISO
- Sry2 (sex-determining region Y protein 2): located in, EXP PMID:16488877; IEA
- Brsk2: located in, ISO; ISS PMID:15150265
- Pdlim1: located in, IDA PMID:22659164; IEA; ISO
- Commd3: located in, EXP PMID:23637203; IEA; ISO
- Bex4: is active in, IBA | located in, IDA PMID:15958283; IEA; ISO
- Exoc3: located in, EXP PMID:12954101; IEA
- Wwc2: is active in, IBA; IEA; ISO | located in, IEA
- Lap3: is active in, IBA | located in, EXP PMID:12675513; IEA
